Organism: Drosophila melanogaster
Source: FlyEnrichr library GO Biological Process GeneRIF Predicted zscore
Set type: genes predicted for the term from their co-expression with genes already linked to it

Genes (27):
- kkv (krotzkopf verkehrt)
- ihog (interference hedgehog)
- Cad99C (Cadherin 99C)
- ed (echinoid)
- disp (dispatched)
- egg (eggless)
- mth (methuselah)
- ec (echinus)
- sinu (sinuous)
- gig (gigas)
- pod1 (pod1 coronin)
- enok (enoki mushroom)
- Polr2A (RNA polymerase II subunit A)
- uif (uninflatable)
- shg (shotgun)
- Chro (Chromator)
- Src42A (Src oncogene at 42A)
- XNP (XNP)
- Wnt5 (Wnt oncogene analog 5)
- Taf1 (TBP-associated factor 1)
- Tollo (tollo)
- Cep135 (Centrosomal protein 135kDa)
- ck (crinkled)
- kug (kugelei)
- dlp (dally-like)
- Lam (Lamin)
- pzg (putzig)

Gene set: receptor recycling (GO:0001881)
